cellular response to carbon dioxide
Bos taurus, Gene Ontology annotations

Any process that results in a change in state or activity of a cell (in terms of movement, secretion, enzyme production, gene expression, etc.) as a result of a carbon dioxide (CO2) stimulus.

Identifier: GO:0071244
Parent terms: is a response to carbon dioxide; is a cellular response to oxygen-containing compound
Aspect: biological process
Evidence codes: IEA electronic annotation

Genes annotated directly (1):
- ADCY10 (adenylate cyclase 10): involved in, IEA
